Relations of Homo sapiens TNRC18 in curated interaction databases, through Pathway Commons

TNRC18 interacts with AR (IntAct/BioGRID) [PMID 33640491]; BECN1 (IntAct) [PMID 22081109]; BMI1 (IntAct) [PMID 34316702]; CAMKV (IntAct/BioGRID) [PMID 28514442, 33961781]; COPS7A (IntAct/BioGRID) [PMID 26496610]; DAXX (BioGRID) [PMID 33961781]; EDA (IntAct/BioGRID) [PMID 26186194, 28514442, 33961781]; EPB41L1 (BioGRID) [PMID 33961781]; EPB41L3 (BioGRID) [PMID 33961781]; ESR2 (BioGRID) [PMID 29509190]; FHL2 (BioGRID) [PMID 33961781]; GATAD1 (BioGRID) [PMID 26841866]; GSK3A (BioGRID) [PMID 27684187]; GUSBP5 (BioGRID) [PMID 33961781]; H1-4 (IntAct/BioGRID) [PMID 30021884]; HDAC1 (IntAct/BioGRID) [PMID 23752268, 26496610, 28514442, 33961781]; HNRNPL (BioGRID) [PMID 28611215]; ING1 (BioGRID) [PMID 33961781]; ING2 (BioGRID) [PMID 33961781]; KIF23 (BioGRID) [PMID 31586073]; LYAR (BioGRID) [PMID 33961781]; MDK (IntAct/BioGRID) [PMID 28514442, 33961781]; NFKBIL1 (BioGRID) [PMID 33961781]; NIPSNAP1 (IntAct/BioGRID) [PMID 26496610]; PES1 (IntAct/BioGRID) [PMID 28514442, 33961781].
TNRC18 interacts with PRDM5 (IntAct/BioGRID) [PMID 28514442, 33961781]; PRNP (BioGRID) [PMID 36543142]; RAB6A (IntAct) [PMID 26496610]; RBBP4 (BioGRID) [PMID 33961781]; RBBP7 (BioGRID) [PMID 33961781]; RIGI (BioGRID) [PMID 32513696]; RNF113A (BioGRID) [PMID 35819319]; RNF151 (BioGRID) [PMID 33961781]; RPL22 (BioGRID) [PMID 33961781]; SAP30 (IntAct/BioGRID) [PMID 26496610, 33961781]; SIN3B (IntAct/BioGRID) [PMID 26496610, 33961781]; SINHCAF (IntAct/BioGRID) [PMID 22865885, 28514442, 33961781]; SOX2 (IntAct/BioGRID) [PMID 23667531]; SOX7 (IntAct) [PMID 35016035]; SULF2 (BioGRID) [PMID 33961781]; TGIF2LX (BioGRID) [PMID 33961781]; TLE3 (BioGRID) [PMID 37689310]; TOP3B (BioGRID) [PMID 35748872]; TRIM25 (BioGRID) [PMID 29117863]; VIRMA (BioGRID) [PMID 29507755]; XRCC6 (IntAct/BioGRID) [PMID 26496610]; YAP1 (IntAct/BioGRID) [PMID 35044719].